# Allergic Reaction

Organism: Homo sapiens
Source: DisGeNET, curated associations
Class: Pathologic Function

Associated genes (63):
- CCL2 (C-C motif chemokine ligand 2): score 0.50; CTD; 2 papers
- HLA-B (major histocompatibility complex, class I, B): score 0.40; CTD; 1 papers
- HLA-DQA1 (major histocompatibility complex, class II, DQ alpha 1): score 0.40; CTD; 1 papers
- HLA-DQB1 (major histocompatibility complex, class II, DQ beta 1): score 0.40; CTD; 1 papers
- IL1B (interleukin 1 beta): score 0.40; CTD; 1 papers
- IL1R1 (interleukin 1 receptor type 1): score 0.40; CTD; 1 papers
- IL13 (interleukin 13): score 0.40; CTD; 1 papers
- ABCF1 (ATP binding cassette subfamily F member 1): score 0.30; CTD; 1 papers
- ALB (albumin): score 0.30; CTD; 1 papers
- CASP1 (caspase 1): score 0.30; CTD; 1 papers
- CD40LG (CD40 ligand): score 0.30; CTD; 1 papers
- CCR1 (C-C motif chemokine receptor 1): score 0.30; CTD; 1 papers
- CCR6 (C-C motif chemokine receptor 6): score 0.30; CTD; 1 papers
- CYP1A1 (cytochrome P450 family 1 subfamily A member 1): score 0.30; CTD; 1 papers
- DSG1 (desmoglein 1): score 0.30; CTD; 1 papers
- CXCR3 (C-X-C motif chemokine receptor 3): score 0.30; CTD; 1 papers
- CXCL1 (C-X-C motif chemokine ligand 1): score 0.30; CTD; 1 papers
- HLA-DRB1 (major histocompatibility complex, class II, DR beta 1): score 0.30; CTD; 1 papers
- HLA-DRB4 (major histocompatibility complex, class II, DR beta 4): score 0.30; CTD; 1 papers
- HLA-DRB5 (major histocompatibility complex, class II, DR beta 5): score 0.30; CTD; 1 papers
- HP (haptoglobin): score 0.30; CTD; 1 papers
- IFNG (interferon gamma): score 0.30; CTD; 2 papers
- IL2RB (interleukin 2 receptor subunit beta): score 0.30; CTD; 1 papers
- IL4 (interleukin 4): score 0.30; CTD; 2 papers
- IL5RA (interleukin 5 receptor subunit alpha): score 0.30; CTD; 1 papers
- IL6 (interleukin 6): score 0.30; CTD; 1 papers
- IL6ST (interleukin 6 cytokine family signal transducer): score 0.30; CTD; 1 papers
- CXCR2 (C-X-C motif chemokine receptor 2): score 0.30; CTD; 1 papers
- IL16 (interleukin 16): score 0.30; CTD; 1 papers
- IL17A (interleukin 17A): score 0.30; CTD; 1 papers
- IL18 (interleukin 18): score 0.30; CTD; 1 papers
- ITGB2 (integrin subunit beta 2): score 0.30; CTD; 1 papers
- KNG1 (kininogen 1): score 0.30; CTD; 1 papers
- CXCL9 (C-X-C motif chemokine ligand 9): score 0.30; CTD; 1 papers
- MTHFR (methylenetetrahydrofolate reductase): score 0.30; CTD; 1 papers
- MYLK (myosin light chain kinase): score 0.30; CTD; 1 papers
- PF4 (platelet factor 4): score 0.30; CTD; 1 papers
- PPBP (pro-platelet basic protein): score 0.30; CTD; 1 papers
- MAP2K6 (mitogen-activated protein kinase kinase 6): score 0.30; CTD; 1 papers
- CCL3 (C-C motif chemokine ligand 3): score 0.30; CTD; 2 papers
- CCL4 (C-C motif chemokine ligand 4): score 0.30; CTD; 2 papers
- CCL7 (C-C motif chemokine ligand 7): score 0.30; CTD; 1 papers
- CCL8 (C-C motif chemokine ligand 8): score 0.30; CTD; 1 papers
- CCL11 (C-C motif chemokine ligand 11): score 0.30; CTD; 1 papers
- CCL17 (C-C motif chemokine ligand 17): score 0.30; CTD; 1 papers
- CCL19 (C-C motif chemokine ligand 19): score 0.30; CTD; 1 papers
- CCL20 (C-C motif chemokine ligand 20): score 0.30; CTD; 1 papers
- CCL24 (C-C motif chemokine ligand 24): score 0.30; CTD; 1 papers
- CXCL5 (C-X-C motif chemokine ligand 5): score 0.30; CTD; 1 papers
- CX3CL1 (C-X3-C motif chemokine ligand 1): score 0.30; CTD; 1 papers
- SELP (selectin P): score 0.30; CTD; 1 papers
- SPP1 (secreted phosphoprotein 1): score 0.30; CTD; 1 papers
- TAC1 (tachykinin precursor 1): score 0.30; CTD; 1 papers
- TGFB1 (transforming growth factor beta 1): score 0.30; CTD; 2 papers
- TNF (tumor necrosis factor): score 0.30; CTD; 2 papers
- TNFRSF1A (TNF receptor superfamily member 1A): score 0.30; CTD; 1 papers
- TNFRSF1B (TNF receptor superfamily member 1B): score 0.30; CTD; 1 papers
- IL1R2 (interleukin 1 receptor type 2): score 0.30; CTD; 1 papers
- CCR9 (C-C motif chemokine receptor 9): score 0.30; CTD; 1 papers
- CD274 (CD274 molecule): score 0.30; CTD; 2 papers
- CLEC4A (C-type lectin domain family 4 member A): score 0.30; CTD; 1 papers
- COMMD1 (copper metabolism domain containing 1): score 0.30; CTD; 1 papers
- CCR2 (C-C motif chemokine receptor 2): score 0.30; CTD; 1 papers

UMLS: C1527304
